Set: Penicillamine
Species: Homo sapiens
Database: Harmonizome dataset CTD Gene-Chemical Interactions
Link: http://ctdbase.org/detail.go?type=chem&acc=D010396
Set type: chemical
Association: gene-chemical associations by manual literature curation
Measurement: association by literature curation

Genes (37):
- IL6 (interleukin 6)
- HLA-A (major histocompatibility complex, class I, A)
- MPO (myeloperoxidase)
- ATP7A (ATPase copper transporting alpha)
- HSPA5 (heat shock protein family A (Hsp70) member 5)
- HLA-DRB1 (major histocompatibility complex, class II, DR beta 1)
- BID (BH3 interacting domain death agonist)
- MCL1 (MCL1 apoptosis regulator, BCL2 family member)
- HMOX1 (heme oxygenase 1)
- PARP1 (poly(ADP-ribose) polymerase 1)
- DDIT3 (DNA damage inducible transcript 3)
- TNF (tumor necrosis factor)
- CASP9 (caspase 9)
- TP53 (tumor protein p53)
- LOXL2 (lysyl oxidase like 2)
- PMAIP1 (phorbol-12-myristate-13-acetate-induced protein 1)
- ATF6 (activating transcription factor 6)
- BCL2 (BCL2 apoptosis regulator)
- EIF2AK3 (eukaryotic translation initiation factor 2 alpha kinase 3)
- IGF1 (insulin like growth factor 1)
- ELN (elastin)
- CASP3 (caspase 3)
- C1S (complement C1s)
- C4A (complement C4A (Chido/Rodgers blood group))
- HLA-B (major histocompatibility complex, class I, B)
- EIF2S1 (eukaryotic translation initiation factor 2 subunit alpha)
- CRP (C-reactive protein)
- IL23A (interleukin 23 subunit alpha)
- CLU (clusterin)
- ATP7B (ATPase copper transporting beta)
- APP (amyloid beta precursor protein)
- C4B (complement C4B (Chido/Rodgers blood group))
- BBC3 (BCL2 binding component 3)
- HSPA1A (heat shock protein family A (Hsp70) member 1A)
- SOD1 (superoxide dismutase 1)
- HP (haptoglobin)
- MTR (5-methyltetrahydrofolate-homocysteine methyltransferase)
